# HOXB4 (homeobox B4)

Organism: Homo sapiens
Source: TFLink, small-scale evidence

Targets (3):
- MYC (MYC proto-oncogene, bHLH transcription factor): inferred by curator [TRED]; PMID 17202159
- NOL3 (nucleolar protein 3): chromatin immunoprecipitation assay, inferred by curator [GTRD, TRED]; PMID 27924024, 17202159
- PROM1 (prominin 1): inferred by curator [TRRUST]; PMID 29087512, 15735039
